ANGPTL6 (Homo sapiens): relations recorded in curated interaction databases

ANGPTL6 interacts with STAT5A (IntAct/BioGRID) [PMID 35140242]; XRCC6 (BioGRID) [PMID 30585729]; XRN1 (BioGRID) [PMID 15231747].